Transcription factor: ZNF582 (zinc finger protein 582)
Organism: Homo sapiens
Source: ChEA3, GTEx co-expression library
Content: the 300 genes whose expression follows the factor's most closely across GTEx samples

Co-expressed genes (300):
ZNF583, ZNF542P, ZFP82, ZNF527, ZNF585B, ZNF568, ZNF585A, ZNF879, ZFP37, ZNF790, ZNF132, ZNF614, TIGD7, ZIK1, ARL14EP, ZNF470, VAMP8, ZNF420, MAGI2-AS3, ZNF112, ZNF329, SH2D3A, ZNF175, F11R, ZNF790-AS1,
USP51, ZNF454, ZNF582-DT, ZNF569, ZNF354C, SPINT1, SPART, TYW3, ZNF501, CRB3, ZSCAN26, ZNF461, CBLC, YAE1, ESRP1, BAZ1B, GGT6, ZNF626, NME7, ZFP28, FAM218A, ZNF528-AS1, ZNF285, ZNF235, HDX,
PABPC5, GNPDA2, PRSS8, ICE1, INAVA, ZNF518B, EEF1AKMT1, PLEKHA3, ZNF594, ZNF221, ZNF181, ACVR1B, ZNF225, ZNF566, ZNF549, ZNF660, LLGL2, MBD5, DGKA, LAD1, MAPK13, RAB11FIP1, STAP2, NEK9, GRB7,
PGBD1, SDCBP2, STX19, THAP1, ZNF559, PTPRF, RAB25, MPDZ, C19orf33, RAB27B, LAMB3, GIN1, NBEAL2, ST14, ZNF567, ARHGAP32, BICDL2, ZNF615, TBC1D19, ZNF599, ZNF528, ZNF547, USP27X-DT, BMI1, ZFP30,
ZNF268, KIAA1586, ZSCAN12, ZNF197, ZNF214, KLF5, EID1, ZNF781, ZNF880, EPC2, GSPT2, MSANTD4, ESRP2, HCG11, CGRRF1, SCAMP2, SLC22A23, ZNF502, CDCP1, TMEM238, VAV3, ZBTB7B, PTK6, ZBED8, ZNF578,
ZNF471, MARK2, ZNF835, ZNF286A, PRIMPOL, PKP3, KDF1, KATNAL1, BBS12, MST1R, ABHD17C, TMEM184A, ANO9, MISO1, KLK11, ZNF177, OVOL2, SACK1H, CEP120, TXNDC15, ZNF639, ZSCAN23, ZSCAN20, IFT38, C1orf116,
MPZL3, PEX12, ZKSCAN7, SYTL1, ERBB3, RASSF7, LSR, ZNF322, PTBP3, SOCS5, REEP4, TERF1, MLH3, ZFP2, RAPGEFL1, SDC1, PCDH1, C1orf210, GRHL2, RNF14, LURAP1, CGN, ANKRD22, CDH1, FAM20B,
ZNF283, APH1A, ELMO3, ZDHHC12, ZNF491, CAPN1, ZNF286B, GALNT3, ZKSCAN5, ZNF570, ABI1, C6orf132, ZNF302, C5orf24, PCDHGA6, RSF1, PROM2, KIAA1614, WDR35, KRTCAP3, FAM13B, GNA15, CYP2U1, PIM3, DNM2,
ZNF71, ZNF260, CMIP, RFXAP, KIFBP, PHAX, F2RL1, ZNF32, TACSTD2, ZNF576, ZMYND11, ARRDC1, MYO5B, IL18, UTP14C, CZIB, SPIN2B, GRHL1, EXOG, ZNF347, RAD51C, ZNF45, PURA, ARF5, MXRA7,
CHMP4C, TRPC1, LYPLA2, ZNF227, IRF6, ZNF154, EPHB3, IFTAP, NHSL3, TMEM45B, HEMK2, VPS45, AKIP1, POT1, LIMK2, DPF2, NECTIN4, JUP, LIPH, ZNF75A, ZNF510, ZNF610, SUPT3H, LARP7, ARF6,
RAB30-DT, KBTBD3, ZNF512, IGSF3, MTNAP1, HES2, MINK1, AKT3, IFT46, SH3BP1, ZNF415, TMEM245, RASSF10, ZNF148, CD164L2, CCDC120, ZNF17, ELF3, CFAP418, SLC25A5, ERCC4, ZSCAN30, NIPAL1, EVPL, LTB4R,
SGCE, AP1M2, CORO2A, IQANK1, OSGEPL1, EPHA1, ZNF404, C6orf89, SDR16C5, ZBED8L, GFUS, FAM110A, CFL1P1, BBS7, ZKSCAN2, RTL6, RNF150, SGCB, STK24, ZNF32-AS2, RCOR1, DTX2, RHOV, RASGEF1B, ZSCAN21
